Organism: Danio rerio
Source: FishEnrichr library GO Biological Process GeneRIF Predicted zscore
Set type: genes predicted for the term from their co-expression with genes already linked to it

Genes (66):
- cdh2 (cadherin 2, type 1, N-cadherin (neuronal))
- lamb1a (laminin subunit beta 1a)
- rad21a (RAD21 cohesin complex component a)
- cdon (cell adhesion associated, oncogene regulated)
- ctbp1 (C-terminal binding protein 1)
- pard6gb (par-6 family cell polarity regulator gamma b)
- gli1 (GLI family zinc finger 1)
- tfap2c (transcription factor AP-2 gamma (activating enhancer binding protein 2 gamma))
- dag1 (dystroglycan 1)
- fgfr2 (fibroblast growth factor receptor 2)
- chd8 (chromodomain helicase DNA binding protein 8)
- cers2b (ceramide synthase 2b)
- ephb4a (eph receptor B4a)
- smarcc1a (SWI/SNF related BAF chromatin remodeling complex subunit C1a)
- fat1a (FAT atypical cadherin 1a)
- greb1 (growth regulating estrogen receptor binding 1)
- akt2 (AKT serine/threonine kinase 2)
- frem3 (Fras1 related extracellular matrix 3)
- prpf8 (pre-mRNA processing factor 8)
- fgfr1a (fibroblast growth factor receptor 1a)
- ep300b (EP300 lysine acetyltransferase b)
- igf2bp1 (insulin like growth factor 2 mRNA binding protein 1)
- cad (carbamoyl-phosphate synthetase 2, aspartate transcarbamylase, and dihydroorotase)
- kat6a (lysine acetyltransferase 6A)
- zbtb16a (zinc finger and BTB domain containing 16a)
- ajuba (ajuba LIM protein)
- cldn5a (claudin 5a)
- alcamb (activated leukocyte cell adhesion molecule b)
- sec31a (SEC31 homolog A, COPII coat complex component)
- wnt3a (wingless-type MMTV integration site family, member 3A)
- gli2b (GLI family zinc finger 2b)
- frem1b (Fras1 related extracellular matrix 1b)
- tet3 (tet methylcytosine dioxygenase 3)
- wnt5b (wingless-type MMTV integration site family, member 5b)
- kdm6ba (lysine demethylase 6Ba)
- csnk1da (casein kinase 1, delta a)
- gli2a (GLI family zinc finger 2a)
- dld (deltaD)
- cyp26c1 (cytochrome P450 family 26 subfamily C member 1)
- smo (smoothened, frizzled class receptor)
- ewsr1a (EWS RNA binding protein 1a)
- chd7 (chromodomain helicase DNA binding protein 7)
- col18a1a (collagen type XVIII alpha 1 chain a)
- fzd7a (frizzled class receptor 7a)
- boc (BOC cell adhesion associated, oncogene regulated)
- fbn3 (fibrillin 3)
- slit1a (slit homolog 1a (Drosophila))
- smarca4a (SWI/SNF related BAF chromatin remodeling complex subunit ATPase 4a)
- hoxb1a (homeobox B1a)
- rest (RE1-silencing transcription factor)
- ctnna1 (catenin alpha 1)
- sox5 (SRY-box transcription factor 5)
- tnpo2a (transportin 2a)
- ephb4b (eph receptor B4b)
- disp1 (dispatched RND transporter family member 1)
- lama1 (laminin subunit alpha 1)
- epha4a (eph receptor A4a)
- col4a6 (collagen, type IV, alpha 6)
- cemip2 (cell migration inducing hyaluronidase 2)
- sulf1 (sulfatase 1)
- notch3 (notch receptor 3)
- prdm1a (PR domain containing 1a, with ZNF domain)
- meis3 (myeloid ecotropic viral integration site 3)
- hey1 (hes related family bHLH transcription factor with YRPW motif 1)
- hmcn2 (hemicentin 2)
- yap1 (Yes1 associated transcriptional regulator)

Set: dorsal spinal cord development (GO:0021516)
